Organism: Mus musculus
Source: Mouse Genome Informatics, Mammalian Phenotype annotations of single-gene genotypes

Genes whose perturbation gives this phenotype (16):
- Fzd2 (frizzled class receptor 2): Fzd2<tm1.1Nat>/Fzd2<tm1.1Nat> PMID:20940229
- Omp (olfactory marker protein): Omp<tm1Flm>/Omp<tm1Flm> PMID:8790421
- Cnga3 (cyclic nucleotide gated channel alpha 3): Cnga3<tm1Biel>/Cnga3<tm1Biel> PMID:17724338
- Ano2 (anoctamin 2): Ano2<tm1.1Tjj>/Ano2<tm1.1Tjj> PMID:21516098
- Pde1c (phosphodiesterase 1C): Pde1c<tm1.1Hazh>/Pde1c<tm1.1Hazh> PMID:19305400
- Gucy2d (guanylate cyclase 2d): Gucy2d<tm1Sdm>/Gucy2d<tm1Sdm> PMID:17724338
- Taar4 (trace amine-associated receptor 4): Taar4<tm3.1Tboz>/Taar4<tm3.1Tboz> PMID:23624375
- Atp6v1b1 (ATPase, H+ transporting, lysosomal V1 subunit B1): Atp6v1b1<tm1Choo>/Atp6v1b1<tm1Choo> PMID:23028982
- Adcy3 (adenylate cyclase 3): Adcy3<tm1.1Hazh>/Adcy3<tm1.1Hazh> PMID:23077041
- Chd7 (chromodomain helicase DNA binding protein 7): Chd7<Gt(S20-7E1)Sor>/Chd7<+> PMID:21596839; Chd7<Gt(S20-7E1)Sor>/Chd7<Gt(S20-7E1)Sor> PMID:21596839
- Cnga4 (cyclic nucleotide gated channel alpha 4): Cnga4<tm1Reed>/Cnga4<tm1Reed> PMID:11739959
- Cnga2 (cyclic nucleotide gated channel alpha 2): Cnga2<tm1Ngai>/Cnga2<tm1Ngai> PMID:15071119; Cnga2<tm1Ngai>/Y PMID:8893025; Cnga2<tm1Reed>/Y PMID:11257220; 3 more
- Slc24a4 (solute carrier family 24 (sodium/potassium/calcium exchanger), member 4): Slc24a4<tm1.1Hazh>/Slc24a4<tm1.1Hazh> PMID:22057188
- Taar5 (trace amine-associated receptor 5): Taar5<tm1(KOMP)Vlcg>/Taar5<tm1(KOMP)Vlcg> PMID:22837392
- Grk3 (G protein-coupled receptor kinase 3): Grk3<tm1Rjl>/Grk3<tm1Rjl> PMID:9325250
- Ncam2 (neural cell adhesion molecule 2): Ncam2<tm1Mom>/Ncam2<tm1Mom> PMID:16531066

Further genes annotated to more specific terms (44):
Adh7 Adnp Apoe Arb2a Atp6v0a4 B3gnt2 Bbs1 Bbs2 Bbs4 Carns1 Cd36 Cep290 Cetn2 Chrna7 Cntnap2 Csf1r Fyn Gabrr1 Gfy Gjb4 Gnal H2bc21 Id2 Magel2 Mkks
Nav2 Nlgn3 Npc1 Nxnl2 Olfm1 Or2b4 Or8a1b Pebp1 Pink1 Prune2 Pten Ptprs Rora Scn9a Shank3 Slc18a2 Tert Ttc8 Ubr3

Phenotype: abnormal olfactory system physiology
any functional anomaly of the system relating to smell
Identifier: MP:0001983
Synonyms: abnormal olfactory system function
Parent terms: is a taste/olfaction phenotype
Child terms with annotated genes: abnormal olfaction (50); abnormal olfactory epithelium physiology (3)
